Organism: Candida albicans SC5314
Source: Gene Ontology annotations
Aspect: cellular component
Evidence codes: IBA biological aspect of ancestor

Genes annotated directly (2):
- CAB3: part of, IBA
- HAL3: part of, IBA

GO term: phosphopantothenoylcysteine decarboxylase complex
A protein complex that catalyzes decarboxylation of 4'-phosphopantothenoylcysteine to yield 4'-phosphopantetheine; this is the third step in the biosynthesis of Coenzyme A. The complex is homotrimeric in many eukaryotes, but is a heterotrimer in Saccharomyces.
Identifier: GO:0071513
Parent terms: is a catalytic complex; part of cytoplasm
